positive regulation of termination of RNA polymerase II transcription
Schizosaccharomyces pombe, Gene Ontology annotations

Any process that activates or increases the frequency, rate or extent of termination of RNA polymerase II transcription.

Identifier: GO:1904595
Synonyms: positive regulation of RNA 3'-end formation by RNA polymerase II; positive regulation of RNA polymerase II transcription termination; positive regulation of transcription termination from Pol II promoter; positive regulation of transcription termination from RNA polymerase II promoter; up regulation of RNA 3'-end formation by RNA polymerase II; up regulation of RNA polymerase II transcription termination
Parent terms: is a positive regulation of termination of DNA-templated transcription; is a regulation of termination of RNA polymerase II transcription
Regulates: positively regulates termination of RNA polymerase II transcription
Aspect: biological process
Evidence codes: IMP mutant phenotype

Genes annotated directly (1):
- dis2 (type 1 serine/threonine-protein phosphatase catalytic subunit Dis2): involved in, IMP PMID:29899453; IMP PMID:30282034
